NLR family member X1 (NLRX1)
Therapeutic Target Database, clinical trial target

Gene: NLRX1
Synonyms: Caterpiller protein 11.3; CLR11.3; Nucleotide-binding oligomerization domain protein 5; Nucleotide-binding oligomerization domain protein 9
Class: NLRP family
Function: Participates in antiviral signaling. Acts as a negative regulator of MAVS-mediated antiviral responses, through the inhibition of the virus-induced RLH (RIG-like helicase)-MAVS interaction (PubMed:18200010). Instead, promotes autophagy by interacting with TUFM and subsequently recruiting the autophagy-related proteins ATG5 and ATG12 (PubMed:22749352). Regulates also MAVS-dependent NLRP3 inflammasome activation to attenuate apoptosis (PubMed:27393910). Has no inhibitory function on NF-kappa-B signaling pathway, but enhances NF-kappa-B and JUN N-terminal kinase dependent signaling through the production of reactive oxygen species (PubMed:18219313). Regulates viral mediated-inflammation and energy metabolism in a sex-dependent manner (By similarity). In females, prevents uncontrolled inflammation and energy metabolism and thus, may contribute to the sex differences observed in infectious and inflammatory diseases (By similarity). {ECO:0000250|UniProtKB:Q3TL44, ECO:0000269|PubMed:18200010, ECO:0000269|PubMed:18219313, ECO:0000269|PubMed:22749352, ECO:0000269|PubMed:27393910}.

Drugs by highest clinical status
Phase 2: NX-13
